microRNA set: regulation of heart looping
Species: Homo sapiens
Database: miEAA, miRPathDB GO Biological process mature

microRNAs (1):
- hsa-miR-744-5p
